RFC1
Homo sapiens, Harmonizome dataset Hub Proteins Protein-Protein Interactions

replication factor C (activator 1) 1, 145kDa. This gene encodes the large subunit of replication factor C, a five subunit DNA polymerase accessory protein, which is a DNA-dependent ATPase required for eukaryotic DNA replication and repair. The large subunit acts as an activator of DNA polymerases, binds to the 3' end of primers, and promotes coordinated synthesis of both strands. It may also have a role in telomere stability. Alternatively spliced transcript variants encoding different isoforms have been noted for this gene. [provided by RefSeq, Mar 2011] (NCBI Entrez Gene Database, 5981)

Link: http://www.ncbi.nlm.nih.gov/gene/5981
Set type: hub protein
Association: protein-hub protein associations from aggregated protein-protein interaction data
Measurement: association by data aggregation

Genes (118):
- MLH1 (mutL homolog 1)
- CCNA2 (cyclin A2)
- MMP14 (matrix metallopeptidase 14)
- NOTCH1 (notch receptor 1)
- MSH6 (mutS homolog 6)
- KIF23 (kinesin family member 23)
- DDX52 (DExD-box helicase 52)
- ANXA2 (annexin A2)
- CD47 (CD47 molecule)
- MYC (MYC proto-oncogene, bHLH transcription factor)
- ITGA4 (integrin subunit alpha 4)
- CD40LG (CD40 ligand)
- CIB1 (calcium and integrin binding 1)
- PLAUR (plasminogen activator, urokinase receptor)
- RPRD2 (regulation of nuclear pre-mRNA domain containing 2)
- NBN (nibrin)
- BRD4 (bromodomain containing 4)
- ACTG1 (actin gamma 1)
- ATM (ATM serine/threonine kinase)
- ESCO1 (establishment of sister chromatid cohesion N-acetyltransferase 1)
- NUP153 (nucleoporin 153)
- CASP3 (caspase 3)
- SHC1 (SHC adaptor protein 1)
- CCND1 (cyclin D1)
- KIT (KIT proto-oncogene, receptor tyrosine kinase)
- RB1 (RB transcriptional corepressor 1)
- LPA (lipoprotein(a))
- CLASP2 (cytoplasmic linker associated protein 2)
- PRKDC (protein kinase, DNA-activated, catalytic subunit)
- MYOC (myocilin)
- TRIP13 (thyroid hormone receptor interactor 13)
- SAP25 (Sin3A associated protein 25)
- CCNE1 (cyclin E1)
- TP53 (tumor protein p53)
- BLM (BLM RecQ like helicase)
- L1CAM (L1 cell adhesion molecule)
- RFC1 (replication factor C subunit 1)
- CDK1 (cyclin dependent kinase 1)
- SSBP3 (single stranded DNA binding protein 3)
- TGFB1 (transforming growth factor beta 1)
- ESR2 (estrogen receptor 2)
- CCNA1 (cyclin A1)
- NFKB2 (nuclear factor kappa B subunit 2)
- RAD50 (RAD50 double strand break repair protein)
- SPARC (secreted protein acidic and cysteine rich)
- USP7 (ubiquitin specific peptidase 7)
- EP300 (EP300 lysine acetyltransferase)
- LRP1 (LDL receptor related protein 1)
- TOP1 (DNA topoisomerase I)
- ZSCAN1 (zinc finger and SCAN domain containing 1)
- MMP2 (matrix metallopeptidase 2)
- TLN1 (talin 1)
- CD58 (CD58 molecule)
- REL (REL proto-oncogene, NF-kB subunit)
- RFC3 (replication factor C subunit 3)
- IGFBP5 (insulin like growth factor binding protein 5)
- IL1R1 (interleukin 1 receptor type 1)
- CDK4 (cyclin dependent kinase 4)
- P4HB (prolyl 4-hydroxylase subunit beta)
- TBL3 (transducin beta like 3)
- RELA (RELA proto-oncogene, NF-kB subunit)
- CD2BP2 (CD2 cytoplasmic tail binding protein 2)
- TRIM21 (tripartite motif containing 21)
- SERPINA1 (serpin family A member 1)
- RO60 (Ro60, Y RNA binding protein)
- XRCC5 (X-ray repair cross complementing 5)
- POLD1 (DNA polymerase delta 1, catalytic subunit)
- SERPINE1 (serpin family E member 1)
- CSNK1D (casein kinase 1 delta)
- SKP1 (S-phase kinase associated protein 1)
- ZNF274 (zinc finger protein 274)
- RFC2 (replication factor C subunit 2)
- MRE11 (MRE11 double strand break repair nuclease)
- CDK2 (cyclin dependent kinase 2)
- SDC2 (syndecan 2)
- POLR1E (RNA polymerase I subunit E)
- CLPB (ClpB family mitochondrial disaggregase)
- CREBBP (CREB binding lysine acetyltransferase)
- KRT8 (keratin 8)
- SERPINB2 (serpin family B member 2)
- NOP56 (NOP56 ribonucleoprotein)
- ITGA8 (integrin subunit alpha 8)
- RAD17 (RAD17 checkpoint clamp loader component)
- H2AC6 (H2A clustered histone 6)
- MMP7 (matrix metallopeptidase 7)
- TCEAL1 (transcription elongation factor A like 1)
- PLSCR3 (phospholipid scramblase 3)
- DCN (decorin)
- ATF2 (activating transcription factor 2)
- PMS1 (PMS1 homolog 1, mismatch repair system component)
- TRIM3 (tripartite motif containing 3)
- H4C16 (H4 histone 16)
- RAVER1 (ribonucleoprotein, PTB binding 1)
- RBBP4 (RB binding protein 4, chromatin remodeling factor)
- ICAM1 (intercellular adhesion molecule 1)
- CHTF18 (chromosome transmission fidelity factor 18)
- ITGB1 (integrin subunit beta 1)
- CEBPA (CCAAT enhancer binding protein alpha)
- MMP16 (matrix metallopeptidase 16)
- ITGA2 (integrin subunit alpha 2)
- BRCA1 (BRCA1 DNA repair associated)
- HDAC1 (histone deacetylase 1)
- RFC4 (replication factor C subunit 4)
- SMC1A (structural maintenance of chromosomes 1A)
- SPSB1 (splA/ryanodine receptor domain and SOCS box containing 1)
- TNKS2 (tankyrase 2)
- MSH2 (mutS homolog 2)
- H2BC10 (H2B clustered histone 10)
- GABARAPL2 (GABA type A receptor associated protein like 2)
- PCNA (proliferating cell nuclear antigen)
- PRKCB (protein kinase C beta)
- CSNK2A1 (casein kinase 2 alpha 1)
- CSNK2A2 (casein kinase 2 alpha 2)
- NFKB1 (nuclear factor kappa B subunit 1)
- NPM1 (nucleophosmin 1)
- GRB2 (growth factor receptor bound protein 2)
- RFC5 (replication factor C subunit 5)
- SMARCA4 (SWI/SNF related BAF chromatin remodeling complex subunit ATPase 4)
